X-linked chronic granulomatous disease
Homo sapiens, Rat Genome Database disease ontology annotations

A chronic granulomatous disease characterized by X-linked inheritance that has material basis in mutation in the CYBB gene on chromosome Xp21.1-p11.4.

Identifier: DOID:0070195
Synonyms: CDGX; CGDX; X-linked chronic granulomatous disease, cytochrome B-negative
Parent terms: is a X-linked recessive disease; is a chronic granulomatous disease
Evidence codes: IAGP association of genotype and phenotype; IMP mutant phenotype; ISS sequence or structural similarity

Genes annotated directly (3):
- CYBA (cytochrome b-245 alpha chain): IAGP from ClinVar PMID:28492532
- CYBB (cytochrome b-245 beta chain): IAGP from ClinVar; IAGP from OMIM; IAGP from ClinVar PMID:10068684; 32 more | treatment, IMP PMID:12804147
- OTC (ornithine transcarbamylase): IAGP from ClinVar
